# glomerulonephritis

Organism: Saccharomyces cerevisiae S288C
Source: Alliance of Genome Resources disease annotations
Evidence codes: IEA electronic annotation

A nephritis that causes inflammation of the glomeruli located in kidney.

Associated genes (3):
- DUG1 (metallodipeptidase): implicated via orthology, IEA based on CNDP1 (Hsa)
- MET12 (methylenetetrahydrofolate reductase (NAD(P)H) MET12): implicated via orthology, IEA based on MTHFR (Hsa)
- MET13 (methylenetetrahydrofolate reductase (NAD(P)H) MET13): implicated via orthology, IEA based on MTHFR (Hsa)

Further genes annotated to more specific terms (20):
- ARP3 (actin-related protein 3)
- CDC28 (cyclin-dependent serine/threonine-protein kinase CDC28)
- CMP2 (calcineurin catalytic subunit A)
- CNA1 (calcineurin catalytic subunit A)
- CSC1 (Csc1p)
- HOG1 (mitogen-activated protein kinase HOG1)
- LAS17 (actin-binding protein LAS17)
- LTE1 (mitotic regulator LTE1)
- MHT1 (S-adenosylmethionine-homocysteine S-methyltransferase MHT1)
- MYO3 (myosin 3)
- MYO5 (myosin 5)
- NFI1 (SUMO ligase NFI1)
- PTP3 (tyrosine protein phosphatase PTP3)
- RHO1 (Rho family GTPase RHO1)
- SEC6 (SNARE-binding exocyst subunit SEC6)
- SIZ1 (SUMO ligase SIZ1)
- SME1 (mRNA splicing protein SME1)
- SST2 (GTPase-activating protein SST2)
- TOR1 (phosphatidylinositol kinase-related protein kinase TOR1)
- TOR2 (phosphatidylinositol kinase-related protein kinase TOR2)

Identifier: DOID:2921
Synonyms: Bright disease
Parent terms: is a nephritis; is a Glomerular Diseases
Child terms with annotated genes: glomerulosclerosis (10); lupus nephritis (1); membranous glomerulonephritis (2); acute proliferative glomerulonephritis (2); IgA glomerulonephritis (2); rapidly progressive glomerulonephritis (2); anti-basement membrane glomerulonephritis (2); mesangial proliferative glomerulonephritis (2)
